Organism: Homo sapiens
Source: DisGeNET, all sources
Class: Finding

Score 0.1 to 0.3 (30):
ACP5 AK2 AKT1 ATM DKC1 DNMT3B HELLS PARN PIK3CA PTEN RMRP SDHB SDHC SDHD TBCE TERC TERT ZBTB24 SEC23B TINF2 SMARCAL1 RTEL1 WRAP53 NOP10 NHP2
EPG5 USB1 CTC1 CDCA7 KLLN

Disease: Cellular immunodeficiency
UMLS: C1855204
